interleukin-13 receptor activity
Rattus norvegicus, Gene Ontology annotations

Combining with interleukin-13 and transmitting the signal from one side of the membrane to the other to initiate a change in cell activity.

Identifier: GO:0016515
Synonyms: IL-13 receptor activity; IL-13R
Parent terms: is a cytokine receptor activity
Aspect: molecular function
Evidence codes: IPI physical interaction; ISO sequence orthology

Genes annotated directly (2):
- Il13ra1 (interleukin 13 receptor subunit alpha 1): enables, IPI with Il13 PMID:11573960; ISO
- Il4r (interleukin 4 receptor): enables, ISO
